Influenza A virus (A/New York/392/2004(H3N2)) polymerase PB2 (gene: PB2)
Homo sapiens, Enrichr library Virus-Host PPI P-HIPSTer 2020

Set type: human proteins that interact, or are predicted to interact, with a virus or viral protein
Resource: http://phipster.org/

Genes (27):
- ATM (ATM serine/threonine kinase)
- BAG3 (BAG cochaperone 3)
- BRCA1 (BRCA1 DNA repair associated)
- CD8A (CD8 subunit alpha)
- CDK2 (cyclin dependent kinase 2)
- CSNK2A1 (casein kinase 2 alpha 1)
- DIAPH1 (diaphanous related formin 1)
- EZR (ezrin)
- GRB2 (growth factor receptor bound protein 2)
- GSK3B (glycogen synthase kinase 3 beta)
- ITGA4 (integrin subunit alpha 4)
- KPNA1 (karyopherin subunit alpha 1)
- KPNA4 (karyopherin subunit alpha 4)
- KPNA6 (karyopherin subunit alpha 6)
- SFN (stratifin)
- SRC (SRC proto-oncogene, non-receptor tyrosine kinase)
- SRPK2 (SRSF protein kinase 2)
- STAT1 (signal transducer and activator of transcription 1)
- STAT3 (signal transducer and activator of transcription 3)
- TRIB3 (tribbles pseudokinase 3)
- VARS1 (valyl-tRNA synthetase 1)
- YWHAB (tyrosine 3-monooxygenase/tryptophan 5-monooxygenase activation protein beta)
- YWHAE (tyrosine 3-monooxygenase/tryptophan 5-monooxygenase activation protein epsilon)
- YWHAG (tyrosine 3-monooxygenase/tryptophan 5-monooxygenase activation protein gamma)
- YWHAH (tyrosine 3-monooxygenase/tryptophan 5-monooxygenase activation protein eta)
- YWHAQ (tyrosine 3-monooxygenase/tryptophan 5-monooxygenase activation protein theta)
- YWHAZ (tyrosine 3-monooxygenase/tryptophan 5-monooxygenase activation protein zeta)
